SLC22A13 (Homo sapiens): relations recorded in MSigDB transcription factor motif sets

SLC22A13 has its expression controlled by FOXD3; LEF1.